GOBP_NEGATIVE_REGULATION_OF_DNA_REPAIR
Mus musculus, MSigDB 2026.2.Mm, GO biological process

negative regulation of DNA repair

Exact source: GO:0045738

Members (42):
Fbh1, Ercc6, Abl1, Klhl15, Helb, Radx, Plk1, Fancb, Atm, Csnk2a1, Parpbp, Rnf169, Cyren, Twist1, Recql5, Cgas, Polq, Rps3, Firrm, Prmt1, Otub1, Rif1, Mre11a, Kmt5a, Fignl1,
Kat5, Hsf1, Senp3, Gfi1, Trp53bp1, Ogg1, C1qbp, Ubqln4, Shld2, Shld1, Nudt16l1, Shld3, Mad2l2, Hmga2, Aunip, Smchd1, Pias4
